Organism: Sus scrofa
Source: Gene Ontology annotations
Aspect: biological process
Evidence codes: IEA electronic annotation

Genes annotated directly (1):
- AK3 (adenylate kinase 3): involved in, IEA

Further genes annotated to more specific terms (1):
NME1

GO term: ITP metabolic process
The chemical reactions and pathways involving ITP, inosine triphosphate.
Identifier: GO:0046041
Synonyms: ITP metabolism
Parent terms: is a nucleoside triphosphate metabolic process; is a purine ribonucleotide metabolic process; is a purine ribonucleoside triphosphate metabolic process
Child terms with annotated genes: ITP biosynthetic process (1)
